GO term: intermediate conductance calcium-activated potassium channel activity
Species: Bos taurus
Database: Gene Ontology annotations
Description: Enables the transmembrane transfer of potassium by a channel with a unit conductance of 20 to 85 picoSiemens that opens in response to stimulus by internal calcium ions. Intermediate conductance calcium-activated potassium channels are more sensitive to calcium than are large conductance calcium-activated potassium channels. Transport by a channel involves catalysis of facilitated diffusion of a solute (by an energy-independent process) involving passage through a transmembrane aqueous pore or channel, without evidence for a carrier-mediated mechanism.
Identifier: GO:0022894
Synonyms: IK calcium-activated potassium channel activity; IK KCa channels; intermediate conductance KCa channels
Parent terms: is a calcium-activated potassium channel activity
Aspect: molecular function
Evidence codes: IEA electronic annotation

Genes annotated directly (1):
- KCNN4 (potassium calcium-activated channel subfamily N member 4): enables, IEA
